Transcription factor: PRDM16 (PR/SET domain 16)
Species: Homo sapiens
Database: ChEA3 tissue library, lymphatic
Content: genes co-expressed with the factor in samples of this tissue

Co-expressed genes (300):
MLC1, LGALS9C, TMEM178A, ITGAD, SOX2, SLCO4C1, XKRYP7, ODAD2P1, IGDCC3, PRSS33, KIR2DS1, KIR3DS1, RP11-357E16.1, BMP7, REG4, HBB, PRY, KIR2DL5A, PRSS57, SVOPL, AKAP5, HBD, ADARB1, USP44, ILDR2,
XKRY, LMO4, TRDV1, DEFB128, LPAR3, LGALS9B, CA1, P2RY11, EZHIP, GBP6, KCNA4, KRT39, CRYGD, CRYGB, OR5T2, UBASH3B, OR4A16, OR2A2, HYDIN2, OR2F2, GPR50, NPSR1, SLC6A19, OR2F1, AC007742.3,
ELOCP26, OR4F17, SATL1, OR51A4, OR2G2, OR4S1, KIR2DL5B, PRYP1, SSX8P, OR6K6, KLRD1, GAGE2E, MBD3L3, NXF5, RP11-748L13.7, NXF2B, OR5T1, KRT40, OR51T1, OFD1P1Y, PRSS41, GPRC6A, OR2M4, OR2T6, SUN5,
OR4S2, CT47A12, KRTAP9-2, XAGE1B, OR5H1, KRTAP20-1, OR1N2, OR4C16, OR5L1, SAGE1, OR2M7, OR10Z1, RPL22P5, OR4F8P, LCN9, RP11-432I13.5, OR6Q1, HNRNPCL3, OR4X2, OR51L1, OR10H3, LYZL2, NDUFA5P10, OR52D1, OR4K17,
OR52K1, OR5AR1, ELSPBP1, PASD1, OR10A7, KIR3DP1, OR51A7, SYNPR, LGALS13, CMC1, OR9I1, OR4C9P, DSG4, CT45A7, DYTN, OR51F2, OR1S1, TGM7, SPANXN5, TBX22, OR51G1, SCN10A, TBC1D21, RORB, OR5M10,
CYP2A13, SLC6A18, OR2T7, OR4F15, SSX3, OR51D1, UMOD, VWA3A, MC3R, OR5M1, FRG2EP, CSHL1, ABCC12, FSHR, OR7C2, TAS1R2, HRNR, YJEFN3, GABRR1, HTR3D, OR5B3, SSX19P, OR5K4, MROH2B, CDY5P,
CDY9P, GOLGA6D, CFAP65, SYT6, OR2G3, SLC22A24, NLRP13, OR52K2, SPATA19, HYDIN, BPIFB6, SORCS3, OR51I2, ITIH6, OR5A2, CIB4, CLCN1, OR2A14, PPAN-P2RY11, OR2AG1, OR52R1, RPL7L1P8, OR1I1, WFDC10A, OR1A1,
OR5AS1, MUC12, NXPE4, SPPL2C, DSCAM, OR4D5, TRDJ4, OR10G7, NBPF6, OR2A12, SSX4, SSX4B, OR52M1, OR5T3, SPATA31F2P, RPTN, OR1J2, OR4C3, OR10H2, ZAN, KRTAP6-3, LRRC74A, KCNK18, SPACA5, KRT28,
OR6V1, C1orf94, MUC2, OR51S1, MROH5, MARCO, OR10H4, PRAMEF25, DRD2, BPIFC, OR8U1, OR10G8, OR52L1, OR2M3, TRIM77, GOLGA6B, OR8K1, KRTAP6-1, OR1S2, MUC17, CPNE9, HCRTR2, MDGA2, SPATA31F1, OR9Q2,
CACNA1S, DEFB119, OR10G4, OR2M2, RP11-344N17.3, PRAMEF28P, OR10A3, TRGV5, GPR149, CLCNKB, AMY2A, KRTAP20-2, SSX11P, MYH6, OR4C46, OR4C10P, SPATA31D3, OR8K3, OR51G2, ABHD17AP6, PRR21, OR8I2, PPBPP1, DEFB107B, ADGRG4,
PRAMEF35P, DCAF8L1, OR10J1, AC068042.1, OR4C7P, ZP4, KIR2DP1, OBP2B, PRAMEF2, OR9G1, OR6X1, OR1J4, DSPP, GOLGA6C, OR5A1, RFX6, PREP, UBTFL2, VN1R6P, FRMPD2B, GCM2, CRISP1, EOMES, OPN1MW, TEX28,
SPATA16, SSX2, OR4X1, DEFB105B, OR11H12, SERPINA13P, KCNQ5, OR4B1, OR10G9, PRAMEF12, DOCK3, FGF6, OR2B3, IGHV2OR16-5, CATSPERD, BPIFB3, RP11-137P24.5, ATP13A5, OR56A4, OR11H2, TAF1L, TSHZ1, POTEB3, IGHJ2P, ARSH
